glutamine family amino acid metabolic process (GO:0009064)
Drosophila melanogaster, FlyEnrichr library GO Biological Process 2018

Set type: genes annotated to a Gene Ontology biological process

Genes (12):
- Gdh (Glutamate dehydrogenase)
- CG8132 (uncharacterized protein)
- r (rudimentary)
- P5CDh1 (delta-1-Pyrroline-5-carboxylate dehydrogenase 1)
- CG1764 (uncharacterized protein)
- GLS (Glutaminase)
- Gs1 (Glutamine synthetase 1)
- ry (rosy)
- Ets97D (Ets at 97D)
- CG6661 (uncharacterized protein)
- Sps1 (Selenophosphate synthetase 1)
- dmGlut (Dietary and metabolic glutamate transporter)
